Phasmahyla jandaia: curated Gene Ontology annotations
Source: UniProt-GOA
Evidence codes: EXP inferred from experiment

extracellular region (cellular component, GO:0005576)
- P86609 (Skin secreted peptide P5-1): located in, EXP PMID:20932854
- P86632 ([Thr6]-Phyllokinin): located in, EXP PMID:20932854
- P86606 (Skin secreted peptide P2-1): located in, EXP PMID:20932854
- P86631 (Phyllokinin): located in, EXP PMID:20932854
- P86635 (Dermaseptin-J1): located in, EXP PMID:20932854
- P86633 (Dermorphin): located in, EXP PMID:20932854
- P86614 (Phylloseptin-J1): located in, EXP PMID:20932854
- P86605 (Skin secreted peptide P1-4): located in, EXP PMID:20932854
- P86610 (Tryptophyllin-T3-1): located in, EXP PMID:20932854
- P86625 ([Arg4]-Phyllocaerulein): located in, EXP PMID:20932854
- P86643 (Bradykinin-potentiating peptide Phypo Xa): located in, EXP PMID:20932854
- P86628 (Des-Arg9-bradykinin): located in, EXP PMID:20932854
- P86638 (Dermaseptin-J4): located in, EXP PMID:20932854
- P86630 (Des-Arg9-[Thr6]-bradykinin): located in, EXP PMID:20932854
- P86611 (Tryptophyllin-T3-2): located in, EXP PMID:20932854
- P86622 (Dermatoxin-J2): located in, EXP PMID:20932854
- P86683 (Dermaseptin-J5): located in, EXP PMID:20932854
- P86636 (Dermaseptin-J2): located in, EXP PMID:20932854
- P86629 ([Thr6]-bradykinin): located in, EXP PMID:20932854
- P86641 (Dermaseptin-J9): located in, EXP PMID:20932854
- P86709 (Peptide TRP-J1): located in, EXP PMID:20932854
- P86639 (Dermaseptin-J7): located in, EXP PMID:20932854
- P86616 (Phylloseptin-J3): located in, EXP PMID:20932854
- P86619 (Phylloseptin-J6): located in, EXP PMID:20932854
- P86623 (Dermatoxin-J3): located in, EXP PMID:20932854
- P86637 (Dermaseptin-J3): located in, EXP PMID:20932854
- P86617 (Phylloseptin-J4): located in, EXP PMID:20932854
- P86615 (Phylloseptin-J2): located in, EXP PMID:20932854
- P86608 (Skin secreted peptide P4-1): located in, EXP PMID:20932854
- P86621 (Dermatoxin-J1): located in, EXP PMID:20932854
- P86618 (Phylloseptin-J5): located in, EXP PMID:20932854
- P86627 (Bradykinin): located in, EXP PMID:20932854
- P86640 (Dermaseptin-J8): located in, EXP PMID:20932854
- P86604 (Skin secreted peptide P1-3): located in, EXP PMID:20932854
- P86620 (Phylloseptin-J7): located in, EXP PMID:20932854
- P86603 (Skin secreted peptide P1-2): located in, EXP PMID:20932854
- P86634 ([D-Met2]-deltorphin): located in, EXP PMID:20932854
- P86612 (Tryptophyllin-T3-3): located in, EXP PMID:20932854
- P86613 (Hyposin-J1): located in, EXP PMID:20932854
- P86602 (Skin secreted peptide P1-1): located in, EXP PMID:20932854
- P86684 (Dermaseptin-J6): located in, EXP PMID:20932854
- P86642 (Dermaseptin-J10): located in, EXP PMID:20932854
- P86607 (Skin secreted peptide P3-1): located in, EXP PMID:20932854
